defecation cycle variant WBPhenotype:0000207
Caenorhabditis elegans, WormEnrichr library Phenotypes WormBase 2018

Set type: genes associated with a phenotype

Genes (19):
abtm-1, clk-1, clk-10, clk-4, clk-5, clk-6, clk-7, clk-9, dec-7, ghi-1, gon-14, lfe-2, osm-11, osm-7, pop-1, ppk-1, rho-1, tpk-1, unc-43
